# GO0004415 hyalurononglucosaminidase activity

Organism: Homo sapiens
Source: miEAA, miRWalk GO mature

microRNAs (21):
hsa-miR-17-5p, hsa-miR-34a-5p, hsa-miR-330-3p, hsa-miR-520c-3p, hsa-miR-25-3p, hsa-miR-30a-5p, hsa-miR-708-5p, hsa-miR-744-5p, hsa-mir-328, hsa-mir-520c, hsa-miR-16-5p, hsa-miR-216a-5p, hsa-miR-15b-5p, hsa-miR-320a-3p, hsa-miR-30c-5p, hsa-miR-98-5p, hsa-miR-328-3p, hsa-miR-1-3p, hsa-miR-199a-3p, hsa-miR-373-3p, hsa-miR-608
